Regulatory T(Treg) cell, Colon
Homo sapiens, CellMarker 2.0

Cell Ontology: CL:0000815
Papers: Deficient Resident Memory T Cell and CD8 T Cell Response to Commensals in Inflammatory Bowel Disease. Journal of Crohn's & colitis 2019 (PMID 31665283) | Distinct microbial and immune niches of the human colon. Nature immunology 2020 (PMID 32066951)
Tissue: Colon
Condition: normal

Marker genes (4):
- NT5E (5'-nucleotidase ecto): reported as CD73; experiment (PMID 31665283)
- FOXP3 (forkhead box P3): experiment (PMID 32066951)
- ENTPD1 (ectonucleoside triphosphate diphosphohydrolase 1): reported as CD39; experiment (PMID 31665283)
- IL2RA (interleukin 2 receptor subunit alpha): experiment (PMID 32066951)
